GO term: carbohydrate:monoatomic cation symporter activity
Species: Sus scrofa
Database: Gene Ontology annotations
Description: Enables the transfer of a solute or solutes from one side of a membrane to the other according to the reaction: sugar(out) + cation(out) = sugar(in) + cation(in).
Identifier: GO:0005402
Synonyms: cation/sugar symporter activity; cation:sugar symporter activity
Parent terms: is a carbohydrate transmembrane transporter activity; is a solute:monoatomic cation symporter activity
Child terms with annotated genes: carbohydrate:proton symporter activity (4); D-glucose:sodium symporter activity (5); L-ascorbate:sodium symporter activity (2); sucrose:monoatomic cation symporter activity (4); galactose:sodium symporter activity (1); mannose:sodium symporter activity (1); fructose:sodium symporter activity (1)
Aspect: molecular function
Evidence codes: IEA electronic annotation

Genes annotated directly (2):
- SLC5A10 (solute carrier family 5 member 10): enables, IEA
- SLC5A9 (solute carrier family 5 member 9): enables, IEA

Further genes annotated to more specific terms (11):
SLC5A4 SLC5A3 SLC5A2 SLC5A1 SLC23A1 SLC45A2 SLC45A3 SLC45A1 SLC23A2 SLC5A11 SLC45A4
